Organism: Mus musculus
Source: DoRothEA
Confidence scale: A (highest, curated) to E (lowest, predicted from motifs or co-expression)

Confidence A, negative mode of regulation (2):
Itgav Itgb3

Confidence A, positive mode of regulation (25):
- Stfa1 (stefin A1)
- Clu (clusterin)
- Stfa2 (stefin A2)
- Ccl5 (C-C motif chemokine ligand 5)
- Cstdc5 (cystatin domain containing 5)
- Gadd45a (growth arrest and DNA-damage-inducible 45 alpha)
- Csta1 (cystatin A1)
- Il3 (interleukin 3)
- Fosl1 (fos-like antigen 1)
- Csta3 (cystatin A family member 3)
- Cd40lg (CD40 ligand)
- Mmp13 (matrix metallopeptidase 13)
- Plaur (plasminogen activator, urokinase receptor)
- Cstdc4 (cystatin domain containing 4)
- Cstdc6 (cystatin domain containing 6)
- Stfa3 (stefin A3)
- Csta2 (cystatin A family member 2)
- Nqo2 (N-ribosyldihydronicotinamide quinone reductase 2)
- Tgfb1 (transforming growth factor, beta 1)
- Sox4 (SRY (sex determining region Y)-box 4)
- Myb (Myb proto-oncogene, transcription factor)
- Ccr4 (C-C motif chemokine receptor 4)
- Nos2 (nitric oxide synthase 2, inducible)
- Il6 (interleukin 6)
- Stfa2l1 (stefin A2 like 1)

Transcription factor: Jund (jun D proto-oncogene, AP-1 transcription factor subunit)
